METHYCLOTHIAZIDE
Homo sapiens, Probes & Drugs

Targets (7):
- ADRA1A (adrenoceptor alpha 1A): cellular pActivity 4.53
- CA1 (carbonic anhydrase 1): inhibitor
- CA2 (carbonic anhydrase 2): inhibitor
- CA4 (carbonic anhydrase 4): inhibitor
- CHRM1 (cholinergic receptor muscarinic 1): cellular pActivity 4.67
- SLC12A1 (solute carrier family 12 member 1): inhibitor
- SLC12A3 (solute carrier family 12 member 3): inhibitor; drug target
